Organism: Rattus norvegicus
Source: Rat Genome Database Pathway Ontology annotations
Evidence codes: ISO sequence orthology

Genes annotated directly: ISO from SMPDB (37):
- Ada (adenosine deaminase)
- Adcy10 (adenylate cyclase 10)
- Adsl (adenylosuccinate lyase)
- Adss2 (adenylosuccinate synthase 2)
- Ak1 (adenylate kinase 1)
- Ampd1 (adenosine monophosphate deaminase 1)
- Aprt (adenine phosphoribosyl transferase)
- Atad1 (ATPase family, AAA domain containing 1)
- Atic (5-aminoimidazole-4-carboxamide ribonucleotide formyltransferase/IMP cyclohydrolase)
- Dguok (deoxyguanosine kinase)
- Entpd5 (ectonucleoside triphosphate diphosphohydrolase 5)
- Entpd8 (ectonucleoside triphosphate diphosphohydrolase 8)
- Gart (phosphoribosylglycinamide formyltransferase, phosphoribosylglycinamide synthetase, phosphoribosylaminoimidazole synthetase)
- Gda (guanine deaminase)
- Gmpr (guanosine monophosphate reductase)
- Gmps (guanosine monophosphate synthase)
- Gucy1a2 (guanylate cyclase 1 soluble subunit alpha 2)
- Gucy1b1 (guanylate cyclase 1 soluble subunit beta 1)
- Guk1 (guanylate kinase 1)
- Hprt1 (hypoxanthine phosphoribosyltransferase 1)
- Impdh1 (inosine monophosphate dehydrogenase 1)
- Itpa (inosine triphosphatase)
- Nme6 (NME/NM23 nucleoside diphosphate kinase 6)
- Nt5c2 (5'-nucleotidase, cytosolic II)
- Nudt2 (nudix hydrolase 2)
- Nudt5 (nudix hydrolase 5)
- Paics (phosphoribosylaminoimidazole carboxylase and phosphoribosylaminoimidazolesuccinocarboxamide synthase)
- Pde10a (phosphodiesterase 10A)
- Pde4d (phosphodiesterase 4D)
- Pfas (phosphoribosylformylglycinamidine synthase)
- Pnp (purine nucleoside phosphorylase)
- Ppat (phosphoribosyl pyrophosphate amidotransferase)
- Prps1l1 (phosphoribosyl pyrophosphate synthetase 1-like 1)
- Rrm1 (ribonucleotide reductase catalytic subunit M1)
- Rrm2 (ribonucleotide reductase regulatory subunit M2)
- Txn1 (thioredoxin 1)
- Xdh (xanthine dehydrogenase)

Pathway: xanthinuria pathway
Xanthinuria is a rare genetic disorder due to alterations in the purine metabolic pathway causing accumulation of xanthine and resulting in a range of symptoms. There are two types of disorders with similar clinical manifestations.
Identifier: PW:0001590
Synonyms: xanthine dehydrogenase deficiency pathway; xanthinuria disease pathway
Parent terms: is a inborn error of purine-pyrimidine metabolism pathway
Child terms with annotated genes: xanthinuria  type I pathway (37); xanthinuria type II pathway (37)
